Disease: Myasthenia Gravis, Ocular
Species: Homo sapiens
Database: DisGeNET, curated associations
UMLS: C0751340
Class: Disease or Syndrome

Associated genes (6):
- HLA-B (major histocompatibility complex, class I, B): score 0.31; CTD; 2 papers
- FAS (Fas cell surface death receptor): score 0.30; CTD; 1 papers
- CFB (complement factor B): score 0.30; CTD; 1 papers
- HLA-DPB1 (major histocompatibility complex, class II, DP beta 1): score 0.30; CTD; 1 papers
- MUSK (muscle associated receptor tyrosine kinase): score 0.30; CTD; 2 papers
- POMC (proopiomelanocortin): score 0.30; CTD; 1 papers
